PD132607
Homo sapiens, Probes & Drugs

Targets (7):
- CYP2C9 (cytochrome P450 family 2 subfamily C member 9): biochemical pActivity 5.1
- MEN1 (menin 1): biochemical pActivity 4.4
- CYP2D6 (cytochrome P450 family 2 subfamily D member 6 (gene/pseudogene)): biochemical pActivity 5.3
- CYP2C19 (cytochrome P450 family 2 subfamily C member 19): biochemical pActivity 4.8
- CYP3A4 (cytochrome P450 family 3 subfamily A member 4): biochemical pActivity 5.3
- TP53 (tumor protein p53): biochemical pActivity 4.5
- KMT2A (lysine methyltransferase 2A): biochemical pActivity 4.4
